GO term: snRNA processing
Species: Dictyostelium discoideum
Database: Gene Ontology annotations
Description: Any process involved in the conversion of a primary small nuclear RNA (snRNA) transcript into a mature snRNA molecule. The primary function of snRNAs is processing pre-messenger RNA in the nucleus. They have also been shown to aid in the regulation of transcription factors (7SK RNA) or RNA polymerase II (B2 RNA), and maintaining the telomeres.
Identifier: GO:0016180
Synonyms: snRNA maturation; snRNA production
Parent terms: is a RNA processing; is a snRNA metabolic process
Child terms with annotated genes: snRNA 3'-end processing (20); snRNA modification (4)
Aspect: biological process
Evidence codes: IBA biological aspect of ancestor; IEA electronic annotation

Genes annotated directly (4):
- ints9 (integrator complex subunit 9): involved in, IEA
- ints11 (RNA-metabolising metallo-beta-lactamase domain-containing protein): involved in, IBA
- ints2 (integrator complex subunit 2): involved in, IEA
- ints7 (armadillo-like helical domain-containing protein): involved in, IEA

Further genes annotated to more specific terms (21):
DDB_G0280283, DDB_G0271396, DDB_G0279967, DDB_G0280285, ints4, nola2, ints6, DDB_G0279251, DDB_G0291328, DDB_G0275089, DDB_G0269440, ints1, nola4, DDB_G0280251, DDB_G0284053, DDB_G0271100, DDB_G0292692, DDB_G0291310, DDB_G0276783, DDB_G0267954, nola3
